# cell-matrix adhesion

Organism: Drosophila melanogaster
Source: Gene Ontology annotations
Aspect: biological process
Evidence codes: IBA biological aspect of ancestor; IEA electronic annotation; IMP mutant phenotype; ISS sequence or structural similarity; TAS traceable author statement

The binding of a cell to the extracellular matrix via adhesion molecules.

Genes annotated directly (13):
- ItgaPS5 (Integrin alphaPS5 subunit): involved in, TAS PMID:10908592; IBA; IEA
- Ilk (Integrin linked kinase): involved in, IMP PMID:11238456; IBA
- Fit1 (Fermitin 1): involved in, ISS; IBA
- tyn (trynity): involved in, IMP PMID:20152178
- ItgaPS4 (Integrin alphaPS4 subunit): involved in, TAS PMID:10908592; TAS PMID:10936444; IBA; IEA
- mys (myospheroid): involved in, TAS PMID:10908592; IBA
- mesh (mesh): involved in, IEA
- zye (zye): involved in, IMP PMID:20152178; IBA
- Itgbn (Integrin betanu subunit): involved in, TAS PMID:10908592; IBA
- dyl (dusky-like): involved in, IMP PMID:20152178
- m (miniature): involved in, IMP PMID:20152178; IBA
- Ndg (Nidogen): involved in, IEA
- scb (scab): involved in, TAS PMID:10908592; IBA; IEA

Genes annotated directly: involved in, IBA (4):
CG5639, Fit2, if, mew

Identifier: GO:0007160
Parent terms: is a cell-substrate adhesion
